# LINC00210

Organism: Homo sapiens
Source: Enrichr library lncHUB lncRNA Co-Expression
Set type: genes whose expression correlates most with the named gene across public RNA-seq samples
Resource: https://amp.pharm.mssm.edu/lnchub/

Genes (100):
ABCD3, ADAM32, AFF3, ANK1, AP3M2, BAG4, BHLHE40, BMI1, BTRC, CACNG1, CCDC117, CEP15, CHD1, CIMIP5, CLSTN2, CNGA3, COMMD3-BMI1, DDHD2, DUXB, DYNC1LI1, EEIG2, EIF3H, EPHX4, ERLIN2, FAM234B,
GABRA1, GABRB3, GATA3, GDAP1, GOLGA7, GPATCH2, GRM4, H2AC6, H2BC21, H2BC26, H2BC6, HCAR1, HDC, HEBP1, HGSNAT, INCA1, INSYN2A, ITPR2, KAT6A, KCNC1, KCNE4, KCTD6, KLHDC10, LURAP1L, MATN3,
MED13L, NBPF4, NBPF6, NCKAP5, NELL1, NET1, NOVA1, NSD3, NTRK3, OGA, PABIR2, PANK3, PAXIP1, PCSK1, PHF3, PLPBP, POLB, PRLR, PVALB, RAB11FIP1, RAD21, RAP1GDS1, RASSF6, RIMS2, RNF170,
SAYSD1, SCUBE3, SEMA5A, SPAG6, SPATA17, SPMIP5, ST6GALNAC5, STAU2, SYDE2, TAPT1, TBC1D12, TBC1D9, TCEAL1, TLE3, TRERF1, TRPS1, TSPAN13, UGCG, ULK2, VDAC3, WBP11, ZFYVE9, ZNF217, ZNF396, ZNF703
